PHOSPHO1 (Homo sapiens): relations recorded in curated interaction databases

PHOSPHO1 interacts with ACY1 (IntAct/BioGRID) [PMID 26186194, 28514442, 33961781]; CCT2 (IntAct/BioGRID) [PMID 28330616]; CCT3 (IntAct/BioGRID) [PMID 28330616]; CCT4 (IntAct/BioGRID) [PMID 28330616]; CCT5 (IntAct/BioGRID) [PMID 28330616]; CCT6A (IntAct/BioGRID) [PMID 28330616]; CCT7 (IntAct/BioGRID) [PMID 28330616]; CHTF18 (IntAct/BioGRID) [PMID 26186194, 28514442, 33961781]; CKB (IntAct/BioGRID) [PMID 28330616]; CS (IntAct/BioGRID) [PMID 28330616]; DDX39A (IntAct/BioGRID) [PMID 28330616]; ECHS1 (IntAct/BioGRID) [PMID 28330616]; EIF5A (IntAct/BioGRID) [PMID 28330616]; FKBP4 (IntAct/BioGRID) [PMID 28330616]; GANAB (IntAct/BioGRID) [PMID 28330616]; GOT2 (IntAct/BioGRID) [PMID 28330616]; GPI (IntAct/BioGRID) [PMID 28330616]; HINT1 (IntAct/BioGRID) [PMID 28330616]; HLA-DMB (BioGRID) [PMID 26186194, 33961781]; HLA-DRB1 (BioGRID) [PMID 26186194]; HMGB2 (IntAct/BioGRID) [PMID 28330616]; HSPA4 (IntAct/BioGRID) [PMID 28330616]; HSPD1 (IntAct/BioGRID) [PMID 28330616]; HSPE1 (IntAct/BioGRID) [PMID 28330616]; KHSRP (IntAct/BioGRID) [PMID 28330616].
PHOSPHO1 interacts with LDHA (IntAct/BioGRID) [PMID 28330616]; MARCKS (IntAct/BioGRID) [PMID 28330616]; MDH2 (IntAct/BioGRID) [PMID 28330616]; NECAP2 (BioGRID) [PMID 33961781]; NME2 (IntAct/BioGRID) [PMID 28330616]; OAT (IntAct/BioGRID) [PMID 28330616]; P4HB (IntAct/BioGRID) [PMID 28330616]; PA2G4 (IntAct/BioGRID) [PMID 28330616]; PARK7 (IntAct/BioGRID) [PMID 28330616]; PDCD5 (IntAct/BioGRID) [PMID 28330616]; PDIA3 (IntAct/BioGRID) [PMID 28330616]; PDIA6 (IntAct/BioGRID) [PMID 28330616]; PEBP1 (IntAct/BioGRID) [PMID 28330616]; PFN1 (IntAct/BioGRID) [PMID 28330616]; PGAM1 (IntAct/BioGRID) [PMID 28330616]; PGK1 (IntAct/BioGRID) [PMID 28330616]; PGRMC1 (IntAct/BioGRID) [PMID 28330616]; PPIB (IntAct/BioGRID) [PMID 28330616]; PRDX6 (IntAct/BioGRID) [PMID 28330616]; PRKCSH (IntAct/BioGRID) [PMID 28330616]; PTGES3 (IntAct/BioGRID) [PMID 28330616]; RANBP1 (IntAct/BioGRID) [PMID 28330616]; RASSF8 (IntAct/BioGRID) [PMID 32296183]; RPN1 (IntAct/BioGRID) [PMID 28330616]; STMN1 (IntAct/BioGRID) [PMID 28330616].
PHOSPHO1 interacts with TCP1 (IntAct/BioGRID) [PMID 28330616]; TKT (IntAct/BioGRID) [PMID 28330616]; TPI1 (IntAct/BioGRID) [PMID 28330616]; TRAP1 (IntAct/BioGRID) [PMID 28330616]; UBA1 (IntAct/BioGRID) [PMID 28330616]; UBE2N (IntAct/BioGRID) [PMID 28330616]; UCHL1 (IntAct/BioGRID) [PMID 28330616].